Organism: Homo sapiens
Source: Enrichr library Rummagene signatures
Set type: gene sets mined from supplementary tables of open-access papers
Resource: https://rummagene.com/

Labelled down (21):
- ADGRF5 (adhesion G protein-coupled receptor F5)
- ARHGEF6 (Rac/Cdc42 guanine nucleotide exchange factor 6)
- CA2 (carbonic anhydrase 2)
- DNAH11 (dynein axonemal heavy chain 11)
- EGLN3 (egl-9 family hypoxia inducible factor 3)
- FBXO32 (F-box protein 32)
- IGFBP5 (insulin like growth factor binding protein 5)
- IL12A (interleukin 12A)
- IL7R (interleukin 7 receptor)
- KDR (kinase insert domain receptor)
- KMO (kynurenine 3-monooxygenase)
- P3H2 (prolyl 3-hydroxylase 2)
- PCDH8 (protocadherin 8)
- PDE8B (phosphodiesterase 8B)
- PLEKHS1 (pleckstrin homology domain containing S1)
- PLK2 (polo like kinase 2)
- POU5F1 (POU class 5 homeobox 1)
- POU5F1B (POU class 5 homeobox 1B)
- SLC41A2 (solute carrier family 41 member 2)
- STAC2 (SH3 and cysteine rich domain 2)
- STC1 (stanniocalcin 1)

Gene list: PMC4388387-pone.0122333.s001.xls-MDA-MB-468 WTG Down 12h-Unnamed 1
Study: PMC4388387
